Phenotype: resistance to chemicals: increased (2,4-D)
Species: Saccharomyces cerevisiae S288C
Database: Saccharomyces Genome Database phenotype annotations
Parent terms: is a resistance to chemicals: increased

Genes whose perturbation gives this phenotype (4):
- ELO3 (fatty acid elongase ELO3): reduction of function, systematic mutation set PMID:34663920
- RPB2 (DNA-directed RNA polymerase II core subunit RPB2): reduction of function, systematic mutation set PMID:34663920
- SLA1 (cytoskeletal protein-binding protein SLA1): reduction of function, systematic mutation set PMID:34663920
- SWI4 (SBF complex DNA-binding subunit SWI4): reduction of function, systematic mutation set PMID:34663920
